GO term: regulation of axon regeneration
Species: Danio rerio
Database: Gene Ontology annotations
Description: Any process that modulates the frequency, rate or extent of axon regeneration.
Identifier: GO:0048679
Parent terms: is a regulation of response to external stimulus; is a regulation of neuron projection regeneration; is a regulation of response to wounding
Regulates: regulates axon regeneration
Child terms with annotated genes: positive regulation of axon regeneration (3); negative regulation of axon regeneration (4); regulation of collateral sprouting of intact axon in response to injury (2)
Aspect: biological process
Evidence codes: IEA electronic annotation; IMP mutant phenotype

Genes annotated directly (3):
- sarm1 (sterile alpha and TIR motif containing 1): acts upstream of or within, IMP PMID:33688624
- slc1a4 (solute carrier family 1 member 4): acts upstream of or within, IMP PMID:39456733
- stk24b (serine/threonine kinase 24b (STE20 homolog, yeast)): involved in, IEA

Further genes annotated to more specific terms (7):
clcf1, cntf, epha4a, epha4b, fignl2, sfpq, tncb
